# chondroitin sulfate proteoglycan metabolic process

Organism: Homo sapiens
Source: Harmonizome dataset GO Biological Process Annotations 2025
Set type: biological process
Association: gene-biological process associations from curated gene annotations
Measurement: association by literature curation

The chemical reactions and pathways involving chondroitin sulfate proteoglycan, any glycoprotein whose glycosaminoglycan units are chondroitin sulfate. Chondroitin sulfates are a group of 10-60 kDa glycosaminoglycans, widely distributed in cartilage and other mammalian connective tissues; the repeat units consist of beta-(1,4)-linked D-glucuronyl beta-(1,3)-N-acetyl-D-galactosamine sulfate. (Gene Ontology, GO_0050654)

Genes (9):
B3GAT3, CSGALNACT2, B3GALT6, B3GAT2, PXYLP1, CSGALNACT1, XYLT1, B3GAT1, XYLT2

Link: http://amigo.geneontology.org/amigo/term/GO:0050654
